GINS complex
Aspergillus nidulans FGSC A4, Gene Ontology annotations

A heterotetrameric protein complex that associates with replication origins, where it is required for the initiation of DNA replication, and with replication forks.

Identifier: GO:0000811
Synonyms: Go, Ichi, Ni and San complex
Parent terms: is a DNA replication preinitiation complex; part of nuclear chromosome
Aspect: cellular component
Evidence codes: IBA biological aspect of ancestor; IEA electronic annotation

Genes annotated directly (4):
- psf1: part of, IBA; IEA
- psf2 (DNA replication protein PSF2): part of, IBA
- psf3 (DNA replication protein PSF3): part of, IBA; IEA
- sld5 (putative GINS DNA replication complex subunit Sld5): part of, IBA; IEA
